Organism: Homo sapiens
Source: DisGeNET, all sources
Class: Disease or Syndrome

Score 0.1 to 0.3 (2):
- MPO (myeloperoxidase)
- PRTN3 (proteinase 3)

Score below 0.1, mostly text-mined (84):
- C5AR1 (complement C5a receptor 1)
- CTLA4 (cytotoxic T-lymphocyte associated protein 4)
- SERPINA1 (serpin family A member 1)
- C5 (complement C5)
- HLA-DRB1 (major histocompatibility complex, class II, DR beta 1)
- TNF (tumor necrosis factor)
- TLR9 (toll like receptor 9)
- WG (Wegener granulomatosis)
- ACR (acrosin)
- ALB (albumin)
- GYPA (glycophorin A (MNS blood group))
- HMGB1 (high mobility group box 1)
- IL1A (interleukin 1 alpha)
- TPMT (thiopurine S-methyltransferase)
- CD163 (CD163 molecule)
- PTPN22 (protein tyrosine phosphatase non-receptor type 22)
- RBM45 (RNA binding motif protein 45)
- SERPINA3 (serpin family A member 3)
- ANXA1 (annexin A1)
- CAMP (cathelicidin antimicrobial peptide)
- MS4A1 (membrane spanning 4-domains A1)
- ENTPD1 (ectonucleoside triphosphate diphosphohydrolase 1)
- CD40LG (CD40 ligand)
- CD59 (CD59 molecule (CD59 blood group))
- CRP (C-reactive protein)
- CD55 (CD55 molecule (Cromer blood group))
- ACE (angiotensin I converting enzyme)
- DPP4 (dipeptidyl peptidase 4)
- S1PR1 (sphingosine-1-phosphate receptor 1)
- FCGR1A (Fc gamma receptor Ia)
- FCGR2A (Fc gamma receptor IIa)
- GHSR (growth hormone secretagogue receptor)
- NR3C1 (nuclear receptor subfamily 3 group C member 1)
- GTF2I (general transcription factor IIi)
- HLA-DPB1 (major histocompatibility complex, class II, DP beta 1)
- HSD11B1 (hydroxysteroid 11-beta dehydrogenase 1)
- IFNA1 (interferon alpha 1)
- IFNA13 (interferon alpha 13)
- IL1B (interleukin 1 beta)
- IL1RN (interleukin 1 receptor antagonist)
- IL2RA (interleukin 2 receptor subunit alpha)
- IL6 (interleukin 6)
- IL10 (interleukin 10)
- IL18 (interleukin 18)
- ITGAM (integrin subunit alpha M)
- LAMP2 (lysosome associated membrane protein 2)
- LEP (leptin)
- LEPR (leptin receptor)
- CD46 (CD46 molecule)
- MX1 (MX dynamin like GTPase 1)
- PDCD1 (programmed cell death 1)
- PGD (phosphogluconate dehydrogenase)
- PLG (plasminogen)
- PON1 (paraoxonase 1)
- S100A8 (S100 calcium binding protein A8)
- CCL2 (C-C motif chemokine ligand 2)
- CCL20 (C-C motif chemokine ligand 20)
- SELP (selectin P)
- TGFB1 (transforming growth factor beta 1)
- TGFB2 (transforming growth factor beta 2)
- TLR2 (toll like receptor 2)
- TLR4 (toll like receptor 4)
- TNFRSF1A (TNF receptor superfamily member 1A)
- TNFRSF1B (TNF receptor superfamily member 1B)
- VEGFA (vascular endothelial growth factor A)
- TNFSF13B (TNF superfamily member 13b)
- BTG3 (BTG anti-proliferation factor 3)
- KDM6B (lysine demethylase 6B)
- GCA (grancalcin)
- SGSM3 (small G protein signaling modulator 3)
- FOXP3 (forkhead box P3)
- CYCS (cytochrome c, somatic)
- TREM1 (triggering receptor expressed on myeloid cells 1)
- KRT20 (keratin 20)
- CD177 (CD177 molecule)
- SEMA6A (semaphorin 6A)
- HAMP (hepcidin antimicrobial peptide)
- IGAN1 (IgA nephropathy)
- NOD2 (nucleotide binding oligomerization domain containing 2)
- NLRC5 (NLR family CARD domain containing 5)
- IL33 (interleukin 33)
- NLRP3 (NLR family pyrin domain containing 3)
- SERPINA13P (serpin family A member 13, pseudogene)
- NCF1 (neutrophil cytosolic factor 1)

Disease: Anti-Neutrophil Cytoplasmic Antibody-Associated Vasculitis
UMLS: C2717865
